Organism: Dictyostelium discoideum
Source: Gene Ontology annotations
Aspect: biological process
Evidence codes: IBA biological aspect of ancestor; IEA electronic annotation

Genes annotated directly (1):
- gmfA (ADF/cofilin-like domain-containing protein): involved in, IEA; IBA

GO term: actin filament debranching
An actin filament severing process that results in the removal of actin filament branches specifically at the branch points.
Identifier: GO:0071846
Parent terms: is a actin filament severing
